Organism: Sus scrofa
Source: Gene Ontology annotations
Aspect: biological process
Evidence codes: IBA biological aspect of ancestor; IEA electronic annotation

Genes annotated directly (1):
- TMEM131 (transmembrane protein 131): involved in, IBA; IEA

Genes annotated directly: involved in, IEA (9):
- ADAMTS3 (ADAM metallopeptidase with thrombospondin type 1 motif 3)
- COL1A1
- COL5A1
- P3H3 (prolyl 3-hydroxylase 3)
- P3H4 (prolyl 3-hydroxylase family member 4 (inactive))
- PLOD2 (procollagen-lysine,2-oxoglutarate 5-dioxygenase 2)
- RCN3 (reticulocalbin 3)
- TRAM2 (translocation associated membrane protein 2)
- TRAPPC8 (trafficking protein particle complex subunit 8)

GO term: collagen biosynthetic process
The chemical reactions and pathways resulting in the formation of collagen, any of a group of fibrous proteins of very high tensile strength that form the main component of connective tissue in animals. Collagen is highly enriched in glycine (some regions are 33% glycine) and proline, occurring predominantly as 3-hydroxyproline (about 20%).
Identifier: GO:0032964
Synonyms: collagen anabolism; collagen biosynthesis; collagen formation; collagen synthesis
Parent terms: is a biosynthetic process; is a collagen metabolic process
